Organism: Homo sapiens
Source: ChEA3 tissue library, muscle
Content: genes co-expressed with the factor in samples of this tissue

Co-expressed genes (300):
NR4A1 ZFP36 FOSB SELE TATDN1P1 IRF1 DUSP1 C11orf96 SOCS3 RP11-631M6.3 OSM ZNF331 JUNB MAP3K8 CSRNP1 MCL1 KLF6 PTPRE KLF2 RAD17P2 EGR3 APOLD1 NFATC2 SPMIP2 CSF3R
RPS16P5 MMP19 SLA ITGAX ALOX5 PPP1R15B MARK2P8 RFX2 RP11-117N2.2 TNS4 FOS IL1R2 RP1-168P16.3 RP11-120K18.3 GPRC5A RNF149 CXCL2 AK3P5 TREM1 HAL SLC11A1 RP1-229K20.5 DENND3 LRRTM2 MTCYBP11
CYTIP IL18RAP RPS20P22 KLF4 AMZ2P2 TPRKBP2 C5AR1 SAMSN1 ZNF442 CEACAM4 RP11-354B3.1 RP11-668G10.2 RP1-229K20.8 AC008984.7 ARID5A CD300E RUBCNL HCLS1 DUSP2 ADAM8 MXD1 CD55 RP1-229K20.9 KDM6B CYP4F3
RPL35AP32 SORL1 TREML5P EMP1 MTND5P24 FOSL2 GPR132 MTND4P22 TLR2 CHD1 TREML4 JMJD1C APOBEC3A RP1-261D10.1 MYO1G CXCR1 LIPN LCP2 RPS20P15 ADGRG3 ETS2 VMP1 PITPNC1 RP11-182I10.2 ADAMTS4
BCL3 MAFF APOBR RP11-792A8.3 MTCO3P5 S1PR3 EIF4EP1 SLED1 ZNF415P1 SLC25A37 JAML RP1-21O18.3 AC079753.4 NPIPB5 RP11-391L3.5 USP36 FCGR3B NAMPT ATG12P2 TRAF3IP3 MGAM FGD3 NFKB1 CD53 ARG1
RP11-2H8.4 GPR183 EGR1 LILRB3 MTND4LP12 MYO1F CLEC4D TLR1 NPIPB4 NR4A3 HDC IL18R1 CCNJP2 RPL7L1P3 MARK2P6 FGR SEMA4A RNF152 NFIL3 NCF1 CR1 GPCPD1 MPZL2 BIN2 RP11-629O1.3
NLRP3 PIK3R5 RHOB LILRB2 GADD45B RBMS1P1 TNFRSF1B ICAM1 RPL21P123 GLULP5 CXCR2 RP11-114M5.1 SPATA20P1 ITPRIP GNA15 LETM2 C9orf72 FPR1 IL33R RP11-274J7.3 RP11-420A21.1 CYTH4 NCF4 RPS20P31 PPBP
OR2B11 MTND3P9 RGS2 RP11-309L24.4 NCF2 PIGA C5orf58 RP11-470B22.1 RP11-225N10.3 NFKBIA AP000769.1 CRISPLD2 PTPRC NFKBID SELL DOCK2 SAT1 TBXAS1 PCP4 NABP1 PLSCR2 BTG2 CCNH HSPA1A GCNT7
SIRPB2 PI15 CBLB NCF1C AVPR1A BEST1 HCK NOD2 LAPTM5 HK3 PIM1 CEBPD PTGS2 PEBP1P3 CEACAM3 LIF TNFAIP3 RGS18 JAK3 RPS15AP16 SMG1P1 DIP2C-AS1 RP11-157L3.11 SUSD6 UBE2D3P2
CDK17 DNAJB1 RHCG NBEAL2 TRAF1 JUND BCL2A1 MIDEAS ABL2 ABC7-481722F1.1 MTCO2P5 AC016549.1 PLEK NDEL1 PELI1 CD69 IRAK3 MTND6P11 CCNG1P1 AC092881.1 EVI2B EVA1C RP11-351O1.4 RASGEF1B UGT1A7
RP1-179N16.3 ISG20 PADI4 NFKBIZ ETV6 S100A9 CLEC7A S100A8 GCNT1P3 FAM157A OTUD1 KLK1 RWDD4P1 GCSAM U2AF1 ZNF536 TRIB1 CREB5 RP11-486B10.4 HSPA1B RP11-473O4.1 SMCHD1 FPR2 KLK15 GLIS3
ZNF354B HSD11B2 ACSM6 EREG SBNO2 VNN2 PDE4B TPH1 LPP CLEC5A MUC21 RP11-690G19.4 SMG1 ARHGAP26 MCTP1 RP11-157K17.5 GPR83 SOCS2 RP11-462B18.1 DOCK8 DOCK5 IL4R FOXI1 RP11-43D4.2 SPDYA

Transcription factor: NR4A2 (nuclear receptor subfamily 4 group A member 2)
